peptidoglycan glycosyltransferase activity
Escherichia coli K-12, Gene Ontology annotations

Catalysis of the reaction: [GlcNAc-(1->4)-Mur2Ac(oyl-L-Ala-gamma-D-Glu-L-Lys-D-Ala-D-Ala)](n)-di-trans,octa-cis-undecaprenyl diphosphate + beta-D-GlcNAc-(1->4)-Mur2Ac(oyl-L-Ala-gamma-D-Glu-L-Lys-D-Ala-D-Ala)-di-trans,octa-cis-undecaprenyl diphosphate = [GlcNAc-(1->4)-Mur2Ac(oyl-L-Ala-gamma-D-Glu-L-Lys-D-Ala-D-Ala)](n+1)-di-trans-octa-cis-undecaprenyl diphosphate + di-trans,octa-cis-undecaprenyl diphosphate + H+.

Identifier: GO:0008955
Parent terms: is a hexosyltransferase activity
Aspect: molecular function
Evidence codes: EXP inferred from experiment; IBA biological aspect of ancestor; IDA direct assay; IEA electronic annotation; IMP mutant phenotype; NAS non-traceable author statement

Genes annotated directly (7):
- ftsI (peptidoglycan DD-transpeptidase FtsI): enables, IMP PMID:6450748; IDA PMID:7030331; IEA
- ftsW (peptidoglycan glycosyltransferase FtsW): enables, IEA
- mrcA (peptidoglycan glycosyltransferase/peptidoglycan DD-transpeptidase MrcA): enables, IDA PMID:16840781; IDA PMID:7006606; IEA; IBA
- mrdB (peptidoglycan glycosyltransferase MrdB): enables, IDA PMID:27643381; IDA PMID:37620344; IEA
- mtgA (peptidoglycan glycosyltransferase MtgA): enables, IDA PMID:18165305; IDA PMID:6368264; IDA PMID:8772200; IEA; 1 more
- PBP1Balpha: enables, IDA PMID:10564478; IDA PMID:11716719; IDA PMID:12369847; IDA PMID:16154998; 4 more
- pbpC (peptidoglycan glycosyltransferase PbpC): enables, IDA PMID:10542235; IEA; IBA

Complexes and other annotated entities (1):
- Elongasome complex: enables, NAS PMID:31915748
